# SNTB2

Organism: Homo sapiens
Source: Enrichr library BioPlex 2017
Set type: proteins that physically interact with the named protein or belong to its complex
Resource: http://bioplex.hms.harvard.edu/

Genes (13):
CAVIN1 CFAP36 COG6 CPNE5 DMD DTNBP1 FCGR1A HMG20A LURAP1L NDEL1 RHPN1 SNTG2 SPZ1
